# Postsynaptic density

Organism: Mus musculus
Source: miEAA, RNALocate precursor

microRNAs (6):
mmu-mir-124-3, mmu-mir-125b-1, mmu-mir-125b-2, mmu-mir-134, mmu-mir-339, mmu-mir-99a
